cyclin/CDK positive transcription elongation factor complex (GO:0008024)
Homo sapiens, miEAA, GO Annotations indirect mature

microRNAs (276):
hsa-let-7f-5p, hsa-miR-31-5p, hsa-miR-503-5p, hsa-miR-1250-3p, hsa-miR-3622b-3p, hsa-miR-500a-5p, hsa-miR-4677-5p, hsa-miR-10b-5p, hsa-miR-377-5p, hsa-miR-4280, hsa-miR-8061, hsa-miR-6794-3p, hsa-miR-95-5p, hsa-miR-181b-5p, hsa-miR-15a-5p, hsa-miR-6787-3p, hsa-miR-5699-3p, hsa-miR-340-3p, hsa-miR-29b-2-5p, hsa-miR-4699-5p, hsa-miR-497-5p, hsa-miR-6838-5p, hsa-miR-216b-3p, hsa-miR-4290, hsa-miR-548aa,
hsa-miR-3617-3p, hsa-miR-6748-3p, hsa-miR-4691-3p, hsa-miR-195-5p, hsa-miR-6807-5p, hsa-miR-3663-5p, hsa-miR-5703, hsa-miR-429, hsa-miR-5680, hsa-miR-6843-3p, hsa-miR-4662b, hsa-miR-500b-5p, hsa-miR-3188, hsa-let-7g-5p, hsa-miR-212-5p, hsa-miR-4647, hsa-miR-4426, hsa-miR-221-5p, hsa-miR-6884-3p, hsa-miR-1827, hsa-miR-4434, hsa-miR-3660, hsa-miR-9-5p, hsa-miR-6509-5p, hsa-miR-766-5p,
hsa-miR-7162-3p, hsa-miR-557, hsa-miR-4790-3p, hsa-miR-548ar-3p, hsa-miR-6884-5p, hsa-miR-3925-3p, hsa-miR-423-3p, hsa-miR-6849-3p, hsa-miR-562, hsa-miR-6818-5p, hsa-miR-4781-3p, hsa-miR-4485-5p, hsa-miR-6514-5p, hsa-miR-6516-5p, hsa-miR-765, hsa-miR-6756-5p, hsa-miR-3680-3p, hsa-miR-6086, hsa-miR-1343-3p, hsa-miR-4695-3p, hsa-miR-6765-3p, hsa-miR-7-5p, hsa-let-7c-5p, hsa-miR-296-3p, hsa-miR-335-5p,
hsa-miR-3681-3p, hsa-miR-4650-3p, hsa-miR-1266-3p, hsa-miR-4802-3p, hsa-miR-455-3p, hsa-miR-515-5p, hsa-miR-3671, hsa-miR-3157-5p, hsa-miR-26b-5p, hsa-miR-3611, hsa-miR-513a-5p, hsa-miR-4762-5p, hsa-miR-646, hsa-miR-302d-5p, hsa-miR-199b-5p, hsa-miR-548ax, hsa-miR-133b, hsa-miR-26a-5p, hsa-miR-888-5p, hsa-miR-3650, hsa-miR-6827-3p, hsa-miR-16-2-3p, hsa-let-7a-5p, hsa-let-7e-5p, hsa-miR-7154-3p,
hsa-miR-4524a-3p, hsa-miR-198, hsa-miR-6890-3p, hsa-miR-181d-5p, hsa-miR-5583-3p, hsa-miR-8073, hsa-miR-519e-5p, hsa-miR-103a-3p, hsa-miR-3674, hsa-miR-3622a-3p, hsa-miR-5692a, hsa-miR-519d-5p, hsa-miR-548s, hsa-miR-548a-3p, hsa-miR-4272, hsa-miR-200c-3p, hsa-miR-6875-3p, hsa-miR-4772-3p, hsa-miR-545-3p, hsa-miR-1297, hsa-miR-548c-3p, hsa-miR-19a-3p, hsa-miR-371b-3p, hsa-miR-5695, hsa-miR-4753-3p,
hsa-miR-6804-3p, hsa-miR-130b-5p, hsa-miR-4668-3p, hsa-miR-4326, hsa-let-7b-5p, hsa-miR-4642, hsa-miR-544b, hsa-miR-4458, hsa-miR-548az-3p, hsa-miR-5696, hsa-miR-4531, hsa-miR-5697, hsa-miR-377-3p, hsa-miR-6802-5p, hsa-miR-4311, hsa-miR-4760-5p, hsa-miR-3927-3p, hsa-miR-6719-3p, hsa-miR-6871-3p, hsa-miR-193b-3p, hsa-miR-500a-3p, hsa-miR-664b-3p, hsa-miR-548t-3p, hsa-miR-649, hsa-miR-3128,
hsa-miR-98-5p, hsa-miR-450b-5p, hsa-miR-6894-5p, hsa-miR-142-3p, hsa-miR-92a-3p, hsa-miR-107, hsa-miR-6730-3p, hsa-miR-4526, hsa-miR-199a-5p, hsa-miR-5585-5p, hsa-let-7i-5p, hsa-miR-4469, hsa-miR-3189-3p, hsa-miR-4802-5p, hsa-miR-3613-3p, hsa-miR-128-3p, hsa-miR-2116-5p, hsa-miR-548f-3p, hsa-miR-216a-3p, hsa-miR-4421, hsa-miR-3668, hsa-miR-22-5p, hsa-miR-874-3p, hsa-miR-4443, hsa-miR-607,
hsa-miR-4465, hsa-miR-1281, hsa-miR-550b-3p, hsa-miR-193a-3p, hsa-miR-548ap-3p, hsa-miR-4287, hsa-miR-27a-3p, hsa-miR-4667-3p, hsa-miR-5682, hsa-miR-6765-5p, hsa-miR-4500, hsa-miR-1304-3p, hsa-miR-144-3p, hsa-miR-6831-5p, hsa-miR-155-5p, hsa-miR-485-5p, hsa-miR-4524a-5p, hsa-miR-362-5p, hsa-miR-19a-5p, hsa-miR-27b-3p, hsa-miR-1825, hsa-miR-19b-3p, hsa-miR-6073, hsa-miR-548e-3p, hsa-miR-3622b-5p,
hsa-miR-302b-5p, hsa-miR-15b-5p, hsa-miR-19b-1-5p, hsa-miR-4659b-3p, hsa-miR-196a-5p, hsa-miR-181c-5p, hsa-miR-22-3p, hsa-miR-6840-3p, hsa-miR-744-5p, hsa-miR-7113-3p, hsa-miR-204-5p, hsa-miR-6736-3p, hsa-miR-484, hsa-miR-4682, hsa-miR-5694, hsa-miR-2467-5p, hsa-miR-6800-5p, hsa-miR-507, hsa-miR-29a-3p, hsa-miR-4262, hsa-miR-4524b-5p, hsa-miR-8080, hsa-miR-6867-3p, hsa-miR-29c-3p, hsa-miR-4685-3p,
hsa-let-7d-5p, hsa-miR-6778-3p, hsa-miR-8060, hsa-miR-4516, hsa-miR-1304-5p, hsa-miR-191-5p, hsa-miR-579-3p, hsa-miR-1-3p, hsa-miR-153-5p, hsa-miR-216b-5p, hsa-miR-195-3p, hsa-miR-200b-3p, hsa-miR-2467-3p, hsa-miR-6867-5p, hsa-miR-8076, hsa-miR-3926, hsa-miR-7852-3p, hsa-miR-6077, hsa-miR-6848-3p, hsa-miR-30a-3p, hsa-miR-6515-5p, hsa-miR-29b-3p, hsa-miR-16-5p, hsa-miR-4282, hsa-miR-664a-3p,
hsa-miR-4786-5p, hsa-miR-376a-5p, hsa-miR-320e, hsa-miR-3190-5p, hsa-miR-548ao-5p, hsa-miR-7846-3p, hsa-miR-4659a-3p, hsa-miR-30d-3p, hsa-miR-30e-3p, hsa-miR-372-5p, hsa-miR-567, hsa-miR-5000-5p, hsa-miR-181a-5p, hsa-miR-877-5p, hsa-miR-3975, hsa-miR-6809-5p, hsa-miR-19b-2-5p, hsa-miR-660-3p, hsa-miR-585-5p, hsa-miR-3163, hsa-miR-6766-5p, hsa-miR-658, hsa-miR-548p, hsa-miR-424-5p, hsa-miR-6895-3p,
hsa-miR-6783-3p
